Organism: Candida albicans SC5314
Source: Candida Genome Database phenotype annotations

Genes whose perturbation gives this phenotype (2):
- TSA1 (thioredoxin peroxidase): null, homozygous diploid, classical genetics, increased induction of hyphal growth in response to H2O2 PMID:18791036
- CAT1 (catalase A): null, homozygous diploid, classical genetics, increased induction of hyphal growth in response to H2O2 PMID:18791036

Phenotype: hyphal growth: abnormal (hydrogen peroxide)
Parent terms: is a hyphal growth: abnormal
